Organism: Homo sapiens
Source: Probes & Drugs

Targets (8):
- CYP1A2 (cytochrome P450 family 1 subfamily A member 2): biochemical pActivity 6.3
- CYP2C19 (cytochrome P450 family 2 subfamily C member 19): biochemical pActivity 5.65
- CYP2C9 (cytochrome P450 family 2 subfamily C member 9): biochemical pActivity 5.4
- CYP3A4 (cytochrome P450 family 3 subfamily A member 4): biochemical pActivity 4.8
- HPGD (15-hydroxyprostaglandin dehydrogenase): biochemical pActivity 4.5
- HSD17B10 (hydroxysteroid 17-beta dehydrogenase 10): biochemical pActivity 4.5
- KDM4E (lysine demethylase 4E): biochemical pActivity 4.5
- TSHR (thyroid stimulating hormone receptor): biochemical pActivity 4.6

Compound: WAY-327147
